Organism: Mus musculus
Source: Mouse Genome Informatics, Mammalian Phenotype annotations of single-gene genotypes

Genes whose perturbation gives this phenotype (34):
- Cd28 (CD28 antigen): Cd28<tm1Mak>/Cd28<tm1Mak> PMID:15629449
- Il27ra (interleukin 27 receptor, alpha): Il27ra<tm1Mak>/Il27ra<tm1Mak> PMID:17118967
- Mavs (mitochondrial antiviral signaling protein): Mavs<tm1Aki>/Mavs<tm1Aki> PMID:18178804
- 1700016L21Rik (RIKEN cDNA 1700016L21 gene): 1700016L21Rik<Tg(Itgax-HBEGF/EGFP)57Lan>/0 PMID:15644449
- Il12a (interleukin 12a): Il12a<tm1Cab>/Il12a<tm1Cab> PMID:10209048; Il12a<tm1Cab>/Il12a<tm1Cab> PMID:12370359
- Ifngr1 (interferon gamma receptor 1): Ifngr1<tm1.1Rost>/Ifngr1<tm1.1Rost> PMID:19734231
- Rasal3 (RAS protein activator like 3): Rasal3<tm1.1Fuj>/Rasal3<tm1.1Fuj> PMID:25652366
- Cd19 (CD19 antigen): Cd19<tm1Tft>/Cd19<tm1Tft> PMID:18467694
- Stat1 (signal transducer and activator of transcription 1): Stat1<tm1Rds>/Stat1<tm1Rds> PMID:17475277
- Irak4 (interleukin-1 receptor-associated kinase 4): Irak4<tm1Yeh>/Irak4<tm1Yeh> PMID:11923871
- fpw: fpw/fpw PMID:19513787
- Irf1 (interferon regulatory factor 1): Irf1<tm1Cwe>/Irf1<tm1Cwe> PMID:12807824
- Il2 (interleukin 2): Il2<tm1Hor>/Il2<tm1Hor> PMID:22590468
- Copg1 (coatomer protein complex, subunit gamma 1): Copg1<em1Geha>/Copg1<em1Geha> PMID:33529166
- Il18 (interleukin 18): Il18<tm1Aki>/Il18<tm1Aki> PMID:9529155; Il18<tm1Khe>/Il18<tm1Khe> PMID:10816504; Il18<tm1Khe>/Il18<tm1Khe> PMID:18573894
- Stat4 (signal transducer and activator of transcription 4): Stat4<tm1Gru>/Stat4<tm1Gru> PMID:20693420; Stat4<tm1Gru>/Stat4<tm1Gru> PMID:15041039; Stat4<tm1Jni>/Stat4<tm1Jni> PMID:12370359; 1 more
- Ticam1 (TIR domain containing adaptor molecule 1): Ticam1<tm1Aki>/Ticam1<tm1Aki> PMID:18178804
- Tcra-J (T cell receptor alpha, joining region): Tcra-J<tm1Tgi>/Tcra-J<tm1Tgi> PMID:18056360
- Il12b (interleukin 12b): Il12b<tm1Jm>/Il12b<tm1Jm> PMID:17351619
- Nkg7 (natural killer cell group 7 sequence): Nkg7<tm1.1(KOMP)Vlcg>/Nkg7<tm1.1(KOMP)Vlcg> PMID:32839608
- Il12rb1 (interleukin 12 receptor, beta 1): Il12rb1<tm1Jm>/Il12rb1<tm1Jm> PMID:9257825
- Cxcl16 (C-X-C motif chemokine ligand 16): Cxcl16<tm1Syon>/Cxcl16<tm1Syon> PMID:18056360
- Trpm2 (transient receptor potential cation channel, subfamily M, member 2): Trpm2<tm1.1Alp>/Trpm2<tm1.1Alp> PMID:21709234
- Tnf (tumor necrosis factor): Tnf<tm1Sek>/Tnf<tm1Sek> PMID:9426403; Lta/Tnf<tm1Eug>/Lta/Tnf<tm1Eug> PMID:9834074
- Ccr1 (C-C motif chemokine receptor 1): Ccr1<tm1Cge>/Ccr1<tm1Cge> PMID:15557190
- Gimap5 (GTPase, IMAP family member 5): Gimap5<m1Btlr>/Gimap5<m1Btlr> PMID:20190135
- Flt3 (FMS-like tyrosine kinase 3): Flt3<m1Btlr>/Flt3<m1Btlr> PMID:20457904
- Map3k14 (mitogen-activated protein kinase kinase kinase 14): Map3k14<aly>/Map3k14<aly> PMID:12810685
- Bpi (bactericidal permeablility increasing protein): Bpi<tm1.1Buls>/Bpi<tm1.1Buls> PMID:38457343
- Icos (inducible T cell co-stimulator): Icos<tm1Tkan>/Icos<tm1Tkan> PMID:15629449
- Lta (lymphotoxin A): Lta/Tnf<tm1Eug>/Lta/Tnf<tm1Eug> PMID:9834074
- Zranb1 (zinc finger, RAN-binding domain containing 1): Zranb1<tm1d(EUCOMM)Hmgu>/Zranb1<tm1d(EUCOMM)Hmgu> PMID:26808229
- Atf2 (activating transcription factor 2): Atf2<Tg(Gzma-Klra1)7Wum>/Atf2<+> PMID:10694580
- Usp18 (ubiquitin specific peptidase 18): Usp18<ity9>/Usp18<ity9> PMID:20693420; Usp18<tm1Dez>/Usp18<tm1Dez> PMID:24648452

Phenotype: decreased circulating interferon-gamma level
reduction in the amount in the blood of the major interferon produced by mitogenically or antigenically stimulated lymphocytes that is involved in immunoregulation
Identifier: MP:0008578
Synonyms: decreased circulating gamma-IFN level; decreased circulating gamma-interferon level; decreased circulating IFN-gamma level; decreased circulating interferon type II level; reduced circulating gamma-IFN level; reduced circulating gamma-interferon level
Parent terms: is a abnormal circulating interferon-gamma level; is a decreased interferon-gamma level
